SRSF3
Homo sapiens, Harmonizome dataset Pathway Commons Protein-Protein Interactions

serine/arginine-rich splicing factor 3. The protein encoded by this gene is a member of the serine/arginine (SR)-rich family of pre-mRNA splicing factors, which constitute part of the spliceosome. Each of these factors contains an RNA recognition motif (RRM) for binding RNA and an RS domain for binding other proteins. The RS domain is rich in serine and arginine residues and facilitates interaction between different SR splicing factors. In addition to being critical for mRNA splicing, the SR proteins have also been shown to be involved in mRNA export from the nucleus and in translation. Two transcript variants, one protein-coding and the other non-coding, have been found for this gene. [provided by RefSeq, Sep 2010] (NCBI Entrez Gene Database, 6428)

Link: http://www.ncbi.nlm.nih.gov/gene/6428
Set type: interacting protein
Association: protein-protein associations from low-throughput or high-throughput protein-protein interaction data
Measurement: association by data aggregation

Genes (1926):
A1CF, CCT4, OLA1, KRT75, MCM5, HNRNPL, CHEK1, UBB, CPNE3, TMEM14B, RRP1B, MTDH, FLNC, TP53, EXOC1, HNRNPLL, PSMA5, NUSAP1, CDK3, NOP2, IFI16, HSPB1, CALR, SDHB, TGM2,
MED28, QKI, RPS3, H4C6, H1-2, SRP54, NSF, RPP30, PFKP, TOP2A, RBBP5, DIAPH1, POLD2, DPY30, PDHB, TMED10, CLPB, DDX27, MRPL48, PECR, TMLHE, MRPS6, RAP2B, RPS3A, SMARCE1,
BAZ1A, AHSA1, RPS10, GTF2I, PABPC1, KRT17, VPS33B, SSBP1, RTCA, METTL16, RPS20, S100A11, EEF1E1, RAB5C, NSUN4, TAOK1, HNRNPM, RFC4, METTL17, NCOR1, SAFB2, RUVBL2, DENND3, EPS15, DDX6,
MSN, PRPF38B, LRPPRC, MPG, LSM7, ACADM, NUP43, GALE, KCNH2, PBRM1, EXOC7, EIF5B, CHD1, PFKM, TGM1, SPTAN1, LRRC47, DOK7, PSMB5, CSTB, PEBP1, RPA2, RFC5, ATP5MG, USP15,
PSMB2, ZBTB9, SEPTIN7, ALYREF, EXOC3, NDC80, GYG1, NPM1, POM121, MRPL9, PHF3, SFPQ, NAPG, SMAP2, TEFM, ZC3H15, MED20, DNM1L, PCBD1, HSPE1, ACTR3, PCMT1, LUC7L, UBE2Q1, NELFB,
HBS1L, KLF16, PSPC1, ZC3H14, MAP4K4, PGD, SRRM1, TRUB1, PLRG1, MED29, VDAC2, GTF3C3, RBM4B, EHD4, EPB41L1, LRRC59, MAZ, ILK, PAK4, MYL12B, POLR2C, SERPINH1, ZCCHC3, SPTBN1, RIOK1,
FOXK2, NFIA, PXN, PYM1, RECQL, HNRNPC, PUS7, ATR, RPL13A, TAF12, MAGOHB, BUD31, RBM39, GABARAPL1, THOC6, HSP90AA2P, AHCTF1, AGBL1, MGMT, IGF2BP2, FXR1, TUBA1B, HNRNPA1L2, THOC1, SMARCA5,
MTPN, MRPS35, PPIE, ACTN1, PSMG2, RCOR1, SQSTM1, KRT13, PCBP1, TPM4, THUMPD1, FTSJ3, INTS3, KIF2C, RBBP4, RBM45, BMS1, RACGAP1, PCNA, DAB2, FERMT1, XRCC5, TUBB6, MTAP, KIF27,
NUP37, PARVA, RAD18, ACIN1, NFATC2IP, NARS1, AAAS, WDFY3, RPL17, YWHAZ, GRWD1, ZNF638, VAPA, NCOA5, HDAC6, RPL11, HMGB3, ESYT1, DIMT1, MYO1C, PRDX1, C19orf53, GRB7, PRKAG1, HSP90AB2P,
MIF, SMC4, POLR2L, MYO15B, CLTC, DNAJC7, PA2G4, CCDC88C, DHRS2, AAK1, NCAPD3, RPL26, KRT27, SRP14, TSN, NXF1, IPO5, RARS1, PDCD5, SCYL2, WDR36, CCT2, SNW1, RPSA, AIMP1,
USP10, TKT, SF3A3, KPNA1, RO60, MATR3, POLR2I, GPKOW, MED14, F8, STOM, BCKDHA, MED15, MED9, EPRS1, NFKB1, RPL32, RRP15, NELFA, RBM3, TRIM28, DCD, MAP1S, UBA52, FYCO1,
NAA15, ZYX, CDK2AP1, SNRPG, RNF2, TBL1XR1, CNOT1, IFIT2, EEF1G, POLRMT, BCL2L2-PABPN1, PGK1, POLR2H, ATP6V1G2, PDIA3, GABARAP, CNN2, EIF4G2, ACTC1, LDHB, EXOSC6, DKC1, SNRNP27, FEN1, TAP1,
DSC2, MDH2, TMEM109, PGAM2, TF, CCDC86, CDC40, PARP4, COMT, RPF2, DUT, PYGL, MED31, MDN1, CHD6, LSM1, HTATSF1, MYH10, CLTCL1, CPSF3, PSME3, UFL1, DARS2, GRB2, ANAPC2,
IARS1, RPLP2, HMGB1, SHROOM3, SNRPD3, SSR1, VASP, NUP88, POLG, MED11, GATAD2B, CWC15, RPAP2, RRP1, CTSD, TADA2A, RAVER1, HSPA9, CPSF1, IK, CHLSN, POLR2F, SDAD1, SGPL1, PRH2,
HIP1R, TJP2, ECPAS, NSUN2, SNRPF, PDLIM5, SMARCA2, RNMT, SSR4, NDUFA5, ALDOA, ASPH, AARS1, SMARCAD1, JUP, METTL1, COPG1, TRIM41, DDX21, PDIA6, EIF2AK2, CCT3, EIF2S3, KMT2D, NOL8,
CPSF2, KRT80, PFKL, TUT4, AMPD1, KPNB1, NUP62, CHCHD1, COPS5, SLC25A6, H2BC13, RFC1, SSB, YWHAE, MED13L, MRPS31, TFAM, TRAP1, SNRNP70, XRN2, QARS, KLHL12, TWF1, MYH9, UBAP2L,
INTS15, RPL26L1, ATP5F1C, PURA, IGKV1-5, PPP2R1A, CSDE1, PRPH, DSG1, GNA14, SCAF1, RPS19, H2BC21, DHX57, NIP7, UBR5, POLR1A, SLC1A3, PUS1, PSMA6, DDX19B, DDX31, FIP1L1, EIF3F, TUBG1,
ALDH1B1, RDX, KARS1, VTN, SEC24C, GPC6, HSPA5, CCDC124, NUFIP2, RAB1A, DYNC1LI1, SNRPB, ATP1A1, RPL13, SLC25A1, MRPS34, AP1B1, MRPS28, TTC9C, SRPK3, RNASEH1, RXRB, FN1, HDLBP, MED16,
SERPINB4, EIF4G1, CDC23, ANXA1, VSIG8, YARS2, SLIRP, NIF3L1, RARS2, EIF3M, LYAR, ACOT9, NACC1, H2BC5, SAFB, RPL35, KYAT3, UPF1, PRKAR2A, ORC2, DDB1, CRYBG1, RNASE3, ABT1, MRPS18C,
TMC1, SMN2, CKAP5, POLB, SRPRA, KIDINS220, LSM3, DNAH1, BUB1, RPL7, EPB41, TCP1, TRIP13, APEX1, TRMT61A, P4HB, EWSR1, UCHL5, TMPO, RPL15, BUB3, CBR3, DLD, PABPN1, NSRP1,
LASP1, HAT1, CHD8, AGO3, PSMC2, AZU1, IGSF8, PRPF39, DHX30, SYNCRIP, CHD3, DAZAP1, NUP155, EXOSC3, HSPA1L, NR2F6, RPS24, RPL36AL, H1-4, AFG2B, EMD, ATM, KRT71, MAP2K3, MAP1A,
MRM1, LARS1, GVINP1, KDM1A, PSMD3, ZC3HAV1, TTLL12, ARPC3, RBM15, INTS13, RPS19BP1, IQGAP2, PDLIM7, LIN7C, POLR2A, RTRAF, DNAJC13, HADHA, SRSF9, CAMK2G, MRPS11, ATG4A, RPS4Y2, SRP9, OXSR1,
HMGA1, XAB2, SPATS2L, HNRNPA2B1, CAPZA1, BUD23, WDR77, MTHFD1, CCDC9, PEG10, HSPG2, PAIP2, PGAM5, RPL31, KRT35, THYN1, H1-0, RPL27, HADHB, NUP107, PACS1, U2AF1, H2BC17, SSRP1, NOC4L,
MLH1, RPL38, PDAP1, SEC23B, CLTB, MED22, CALD1, TIA1, PDCD11, MAT2A, UBTF, HP1BP3, UBC, IGHM, SMARCC2, WAPL, PRDX6, NAPA, EPDR1, ATRX, RPS23, AP2B1, NUF2, MVP, TUBB3,
S100A8, EIF3B, GSN, LUC7L2, IMPDH2, DYNC1H1, GCN1, HSD17B10, USP48, EIF3K, ITGA5, POLG2, VCP, HSP90B1, LLPH, CFL1, AZGP1, SCAF11, EMG1, INTS14, SLX9, RPS4Y1, DIDO1, MTFMT, CDK8,
TSLIG3B, PSMD11, CCT8, FSCN1, HIRA, RPS29, ASF1A, HNF4A, DDX1, APOBEC3C, KIF21A, CDC27, SNRPD2, HNRNPH2, POFUT2, CACYBP, POP5, CCNC, IGF2BP1, ARF1, RPS26, SEH1L, FASTKD2, PRKCB, COBLL1,
EIF3G, ALDH3A2, NUDC, DDX17, WBP2, CLNS1A, NFIC, VRK1, CWF19L1, ATP5PO, KRT4, UBE2L3, EIF5A, PRRC2C, RAB7A, DDX20, SNAP23, TSR2, CHD9, MGME1, RPS6KA4, ARF6, CMSS1, UBA5, SEC31B,
YAE1, RBM12, IDI1, ETV6, PARP1, NUP205, ADNP, NUP50, PRPF4, EPS8L2, PRPF31, TSR1, RCC2, NDUFV2, KRT85, ACTL6A, GART, TAF9, MNDA, RCC1, TSG101, H2AC7, RPL4, THBS1, LGALS1,
IFIT1B, ALB, CAVIN1, COPS3, RBM19, AUH, HNRNPUL1, SRSF7, SRSF5, H2AC4, ARCN1, SND1, HPRT1, VASN, AARD, APOBEC3B, SF3B1, INTS1, IL7R, PRDX4, POLR3F, RPL8, MED24, CCAR1, FUS,
EEF1B2, EEF1A2, ATP5F1B, YTHDF1, LARP4B, RPS12, MAP2K2, HSCB, PDF, SF3B4, SMARCB1, MOGS, UTP14A, DOCK1, GMPPA, MRPL58, RANBP2, RBBP6, FUBP3, TIMM17A, ALDH2, CNBP, MRPS14, MED7, HNRNPF,
DBR1, DDX24, SNRPA, RBMXL2, LSM14B, NUP93, ACTR1A, CPNE1, RANBP9, AGO2, PES1, MYCBP2, ATG16L1, LGALS7B, HSD17B8, LIN7A, H2BC12, POLR3A, EXOSC1, CCT7, PRPF3, MAP1B, BEND5, MEPCE, ANLN,
TRIM56, DEPDC7, DNAJC10, NOP56, SNRPE, RASAL3, POLR2G, BANF1, PSMD1, EXOSC10, HSPA12A, HNRNPR, PIK3R4, KRT24, MAGOH, CSNK2A2, ARHGEF2, MED12, AIMP2, CBS, RPL3, POP4, MSH2, RASSF5, PRPF19,
ACLY, HELLS, NBR1, SRP72, POLR3B, FAR1, LYZ, DUS3L, DDX19A, NKRF, DHX15, DPF2, ARFGEF2, KRT16, C1QBP, DDX52, SAP18, ILF3, COXFA4, FAM91A1, YTHDF3, DDX18, SRSF4, RPS28, SAR1A,
EIF4G3, RRP12, BMP2K, CRKL, PRKCZ, SF3A2, MRPS2, RAMAC, AFDN, SNRPD1, UBE2N, CTSA, POLR3D, MPP2, ATP6V1E1, HSPA4L, RAB11FIP5, LTV1, PSMG1, QPCT, CUL1, RBM7, TFG, SMC1A, HSP90AA1,
GATAD2A, PNPLA6, ZFP91, TARDBP, NACA, PRDX3, EFTUD2, PHF5A, NOP16, POLD3, CHERP, MRTO4, RPS4X, SRPX, PATL1, U2SURP, GEMIN4, POLR3C, PSMC5, CDK19, ATIC, DNAJA1, SEC22B, EED, AAMP,
ZNF281, FARP1, IFIT3, MED17, VPS35, POU5F1, ME2, CTNND1, SRSF6, C18orf32, RAB3GAP2, KRT9, CTPS1, PRPF6, LDLRAP1, PAK1, DHX36, STX4, YWHAB, H1-1, ZCCHC10, MSH6, ORC3, SIPA1, FUBP1,
DOK1, RPS25, RPS9, GLUD1, POLR2B, UPF2, S100A7, HCFC1, NARS2, PAICS, PYCR3, VPS28, DCXR, SMARCC1, ZNF326, SUGT1, XRCC6, RCBTB1, ZC3H4, SNRNP200, KRT18, CSTF1, TUBGCP3, RAC1, WDR18,
NDUFA2, MAP2K7, ARID1A, LCP1, UBE2M, IRS4, SRSF2, RBMX, MRPS27, TLN1, SART1, ZRANB2, PRKRA, YBX1, DIAPH3, EIF4A3, PDCD6IP, HNRNPH3, ANK2, LMNB1, RPL18, MED19, KRT2, ITGB1, RBM28,
GYS1, NCBP1, LIG3, EZH2, YWHAG, PSMA2, CD81, TARS1, TRMT2A, CCDC59, ETF1, CAD, ACAT1, RBM17, MAPKAPK2, SLC25A3, SNRPB2, PTGES3, RBMS2, GSTP1, TUBA1C, TBC1D2B, ENO2, POF1B, PCBP2,
RPS2, YWHAQ, TPI1, H2BC7, SRP19, TPR, DARS1, EPB41L2, ATG3, PTBP1, CARM1, POGZ, GSTK1, ZC3HAV1L, MARCKS, H3C2, HARS2, MOV10, CYP2C8, UNC80, RPL10L, SFN, CSNK2A1, S100A16, DHX9,
NUP58, RAB39A, NUP153, HNRNPD, LLGL1, RPL10A, PAXIP1, THOC2, MED30, SUB1, DDX5, LRRC15, ABCF3, DLAT, NIPSNAP1, ANAPC5, CLK1, RANBP6, MTREX, SUPT4H1, ACOT13, STON2, MED4, PPP1CC, GTPBP4,
POLR1C, CAPRIN1, EIF6, POLE, HMGB2, COPB1, IRGQ, RACK1, STRBP, GPI, CLINT1, TUFM, NFX1, KANK2, ENO1, COPG2, RPL29, NEDD4, BLM, PPIG, CDKN2AIP, CHTOP, MARK2, ANAPC1, RPUSD2,
AP2A1, EPN1, TIAL1, SDHA, ADD1, CDK1, FLOT2, HNRNPA1, ELAVL1, TUBA3E, CDC16, PPP2R1B, SF3B2, PRKCI, CHD4, RPL23A, PICALM, RPL22, NUDT1, BYSL, CDC42, YTHDC2, TFB2M, LGMN, PWP2,
DOCK7, TMEM126A, GARS1, VPS26A, TSLIG3A, CSTF3, XPA, MARK3, ACACA, AP2M1, HEXIM1, SMARCD1, DSP, MKI67, CASC3, NOP53, DNAJB1, GTPBP1, NCAPD2, RPS21, FOXK1, SMARCAL1, NUP214, CHD7, NSUN5,
PRP4K, EBNA1BP2, CWF19L2, F7, DNAAF4, PIP, TUBGCP2, NCAPG, NUDT16, CLIC1, ABCF1, RSL1D1, SRSF12, HYOU1, KCNAB1, ARAP1, MRPS7, DDX39A, ALKBH5, NIPBL, BPIFC, TRIM29, ENAH, GMPS, PSMD13,
ZC3H13, RPL36A, EEF1A1, EXOSC5, DIS3L2, TOX4, CSTF2, FLNB, NUP42, NUDT21, PEG3, DDX55, EPPK1, RBM8A, DHX8, RPS18, TRIM45, VCL, KHDRBS1, IPO9, HSD17B4, SLC3A2, SF3B5, ARRB1, GTF3C4,
EIF3D, GLA, SIRT7, ATP5PB, CCDC137, YTHDC1, BCAS2, USP7, CDSN, TUBA3C, SLC25A13, ZCCHC8, SHOC2, EXOC5, VARS2, MCM3, PRDX2, RAB11B, RBM4, DDX56, HPSE, CEP250, CMAS, BAG4, RPN1,
PPIL4, GSTO1, NEK9, SRPK2, HACD3, SMCHD1, MRPL22, ASCC3, PUM2, RPL24, RPL19, INTS10, GSDME, PTRH2, MRE11, ELL2, HKDC1, DNALI1, BAG2, PRMT5, CAPG, NUP85, MAPRE1, TEX10, AGO1,
YBX3, RPS6KB2, RPA1, TUBA4A, KCNAB2, YES1, CDK4, NBN, PKP3, SLTM, CGGBP1, LLGL2, SETX, RPL37A, ARF4, CIZ1, MYL6, RPS17, MICU1, GTF2B, CKB, ARHGEF1, FARSB, PKP1, MARS1,
PSMC1, S100A10, MRPL11, FGFBP1, GM2A, H2AC1, HSPD1, SMARCA4, INTS12, CDK9, RPL21, BTAF1, MTHFD1L, LETM2, VPS13D, PABPC4, DDX23, NMT1, RING1, TFRC, LSM2, ZNF510, ACTA2, HEXIM2, NUP188,
GAPDH, LUC7L3, KIF2A, DIS3, CDC73, SF1, MYL4, MLKL, PDCD10, LRWD1, CKAP4, RBM14, EIF3C, MPP1, CAPZB, DDOST, G6PD, PSMB3, RBM26, SFXN2, CLIC5, FTO, RBMY1A1, NR2C2, EIF4E,
TBC1D15, HSPA1B, ALDOC, LARP1, LDHA, POLR2J, RPL35A, NCOR2, FMR1, SRSF11, RAB33B, ATXN2L, GSPT1, NAT10, ATP5F1A, NOP10, IPO4, CLIC2, PI4KA, MRPS23, STK3, GNL3, EIF4B, NOA1, RAB15,
YTHDF2, DYNC1LI2, H1-10, GTF3C2, CPSF4, NUP98, EIF3E, CUL3, PARVB, NELFE, CCT5, FLNA, MARCKSL1, RSU1, ATG4B, PFN2, GTF2E2, EIF5A2, AKAP8, CRNKL1, RBM42, PDXK, MSH3, BROX, GEMIN2,
PRPF40A, G3BP1, NOP14, BRD8, EEF2, RPS5, TOP1, ZW10, RALY, FAM3C, NUMA1, LONP1, TMEM214, CSK, CPSF6, FAU, AIRE, AFF4, TECR, NASP, KTI12, SYNE1, RPL27A, CYP4Z2P, PKM,
HNRNPU, RPL37, CPT1A, PRPF38A, KHSRP, PAFAH1B2, CUL2, MED21, PTCD3, HNRNPCL1, TFPI, CNN3, NEK1, ATP6V0A1, HSPA6, BZW2, SEC61A1, RPP38, SUPT16H, ZNF512B, ST13, THEM6, SRSF1, EXOSC4, COL17A1,
STAG1, TAF15, MCM6, DDX41, RPL12, NOC3L, HSDL2, NHP2, RPS11, EIF2S2, YY1, PCBP3, ANKRD30B, AKAP1, KRT6A, RPL18A, TIMM50, DCTN1, GFAP, MBD3, CORO1B, PGRMC1, PTBP3, WDR33, KRT6C,
H2AX, NIPSNAP2, SET, PSMD2, PRKDC, TMEM177, RPL7L1, PATZ1, DNM2, FAM120A, KRT5, DECR2, METTL13, PLK1, NME2, TSLIG3C, DDB2, TUBB2A, LANCL1, KRT31, RPS15A, SERBP1, STAU1, NAA38, HDAC1,
XRCC1, HNRNPAB, PIP4K2A, TTN, SPG7, KBTBD6, MACF1, SEC24A, POLD1, MORF4L2, NOM1, CELF1, SRRT, ATP6V1B2, POP1, BABAM1, YLPM1, PSMB1, AGL, PSMC6, CUL4A, ZC3H11A, SCAF4, CAP1, TOP2B,
U2AF2, NOP58, PLEC, ZNF787, RPS14, PCF11, KRT82, NDUFS3, MRPL16, HSP90AB1, PPP2CA, DAP3, SRPK1, SLC25A5, STIP1, LSM6, FHOD1, PNKP, KRT3, LGALS3BP, IQGAP1, MRPS16, NUP133, NOLC1, C8orf33,
TCOF1, GTF2E1, UHRF1, PWP1, UBL4A, IQCB1, CAMSAP3, RPS8, ESYT2, MAP1LC3A, COPE, SERPINB13, SLK, LARP4, GABARAPL2, BRIX1, SF3B3, KIFC1, PLOD1, RASSF1, ANXA4, RFC2, DECR1, EXOSC7, AP3B1,
TBL2, RPL14, RCN2, PRKN, ZFR, MCCC2, SEC24B, EIF4A1, MED10, CAT, ATAD3A, LRRC40, NUP210, GAR1, BZW1, ERLIN2, ARL2, DDX3Y, EXOC2, TTK, HNRNPA0, MED6, CUL4B, POLR3E, ACTBL2,
STRAP, LIMS1, H1-3, PSMC4, EIF3A, EEF1D, ECH1, RTCB, ANKFY1, NUP54, PPP2R2B, ARG1, KRT77, GDI2, POLR2D, OAT, RPL36, MIDEAS, PUS7L, KRT78, PLS3, AFG2A, FLG2, EEFSEC, CSTA,
RPA3, ACTB, RPL6, CNP, RUVBL1, NUDT16L1, DTYMK, MPO, ADD3, SON, LSG1, SNUPN, RPLP0, WDR45B, MRPS9, DOCK2, SREK1, ATP5PD, MORF4L1, KIFBP, ZC2HC1A, APP, EHD1, DICER1, HSPH1,
H3-4, NOP9, ACOX1, KRT6B, COPB2, NDUFA9, NOB1, CALML5, MED23, HSPA4, HLA-B, RBM34, RBM15B, RBM10, NUP35, H3-3A, NCAPH, YWHAH, FDFT1, PAN2, RFC3, COPS6, IMP3, FLCN, GMDS,
DCTN2, CORO1C, MED8, CWC22, HSPA8, CDK12, SNRPA1, GRSF1, ANXA2, PELP1, SUPT5H, DSG4, CSE1L, S100A9, ATP1A2, HS2ST1, ERI1, LSM4, KIF4A, NUCLEOLIN, ITGA4, COPA, WDR5, CFAP410, MYBBP1A,
ILF2, RBBP7, MED1, NELFCD, GEMIN5, TUBB, TTBK2, G3BP2, KRT33B, ANXA7, RAB10, MRPL12, NAP1L4, DMAP1, CENPV, IQSEC1, RBM27, MPHOSPH10, SERPINB2, WWOX, SNU13, TUBB1, MAD1L1, DDX54, POLR2E,
HAUS7, MED26, EXOSC9, BCLAF1, CCT6A, APBB1IP, MRPL40, MED27, TGM3, PNO1, NPLOC4, FYTTD1, NAP1L1, MAP4, NSMAF, SRRM2, MTA2, AURKA, ITGAV, RAB35, CCNB1, NUP160, PHB1, MCM2, SMU1,
EXOC4, SRI, MRPL13, DLST, GLRX3, LSM14A, SEPTIN2, DDX3X, TRIM25, CAVIN3, TOMM7, CAND1, SUPV3L1, MAP7D1, HNRNPDL, THRAP3, FANCI, CLP1, TNRC6B, SNRNP40, WIZ, HNRNPA3, CELF2, NCCRP1, NIBAN2,
API5, POLR1G, PRMT1, BUB1B, NME1, H2AZ2, WDR11, NR2F2, KEAP1, PKN2, GTPBP10, EIF3I, PSIP1, ESF1, HNRNPH1, HDGF, ZNF454, RPLP1, HDAC2, UQCRFS1, MYL6B, KRT10, GPC4, SRP68, ISG20L2,
SOX15, DNAJC9, DDX47, GTF3C1, TENM3, SUZ12, SCRIB, TAGLN2, PDCD6, PRKAA1, GULP1, PRRC2A, PHGDH, GUF1, TMEM160, RAE1, CIRBP, SMC2, FASN, DDX42, FBL, PPP1CA, NCOA7, EIF4H, ALDH9A1,
ESRP2, PSMD12, CPSF7, TXN, SF3A1, SEC23A, ESR1, RPS27, PPA1, UNC45A, CTNNA1, SEC61B, RBM12B, EML4, H2AC6, USP39, TRA2B, RNH1, RPL23, MED25, PPP3CB, LIN28B, MRPS12, SAMHD1, XPOT,
PNN, CSNK2B, ICAM1, FLOT1, NONO, PAIP1, ACTN4, AIFM1, EZR, ACTR2, SNRPC, KRR1, CHD1L, TK1, TRA2A, DDX39B, SMC3, RAP1B, HLTF, XPO1, RPS15, PRPS2, PPID, COLGALT1, IGF2R,
PLOD3, KRT14, ERH, MED13, TRIP12, GUCY2F, MRPS18B, COA6, TSLIG2, STK4, KIF11, STBD1, BAG6, HSPA7, POLDIP3, PRPF8, VIM, RPS7, MED18, EIF3H, PFN1, ATP5F1D, FNIP1, BCL7C, FERMT3,
H2BC11, DDX46, XPO6, UTP3, LSM12, DRG1, ARPC4, RBMS1, RPL5, LMNA, IPO7, ROCK2, SEPTIN9, CDC5L, SYMPK, KPNA2, WDR62, DGAT2L7P, H1-5, KCTD12, ANP32B, PPP1R10, EIF3L, HNRNPUL2, RBM22,
ARF5, HARS1, TJP1, DHX16, EIF2S1, RPS13, ATG7, TRMT112, AKR1C1, EPB41L5, TPM3, HNRNPK, NECAP2, STXBP3, IGHG2, PPIA, PUF60, RNPS1, RPL30, PBXIP1, RPL10, RPS16, RPS6, CCNT1, SMURF2,
PHB2, RAD50, AP2A2, RPL7A, MYO1B, CBX3, GNAI3, EIF5, SRSF10, CTSG, LAD1, PSMC3, MAGED2, TUBB4B, RPL28, AHCY, IGF2BP3, EHHADH, LRBA, CANX, CTTN, MRPS22, RAD21, SRPRB, TARS2,
RPTN, SERPINB3, TDP1, RPL34, H2BC12L, DHX38, RPN2, TRIM21, AURKB, RANGAP1, CUL5, PEF1, PARP2, KRT76, AHNAK, DDRGK1, SHMT2, SRSF8, KRT1, DDX50, PUM1, RIF1, TRMT6, EXOSC2, RRS1,
AQR
